Organism: Homo sapiens
Source: Enrichr library DSigDB
Set type: genes related to a drug: targets, kinase assay hits, perturbation signatures and literature links
Resource: http://tanlab.ucdenver.edu/DSigDB/DSigDBv1.0/

Genes (27):
- IL10 (interleukin 10)
- USP1 (ubiquitin specific peptidase 1)
- BCL2L1 (BCL2 like 1)
- HPGD (15-hydroxyprostaglandin dehydrogenase)
- IL6 (interleukin 6)
- MCL1 (MCL1 apoptosis regulator, BCL2 family member)
- ITGA4 (integrin subunit alpha 4)
- PLA2G7 (phospholipase A2 group VII)
- HSD17B10 (hydroxysteroid 17-beta dehydrogenase 10)
- ESR1 (estrogen receptor 1)
- RECQL (RecQ like helicase)
- CDH2 (cadherin 2)
- PADI4 (peptidyl arginine deiminase 4)
- GAPDH (glyceraldehyde-3-phosphate dehydrogenase)
- CASP1 (caspase 1)
- MPO (myeloperoxidase)
- PSC (Cholangitis, primary sclerosing)
- EHMT2 (euchromatic histone lysine methyltransferase 2)
- CYP2C19 (cytochrome P450 family 2 subfamily C member 19)
- POLK (DNA polymerase kappa)
- VDR (vitamin D receptor)
- CYP3A4 (cytochrome P450 family 3 subfamily A member 4)
- PPARG (peroxisome proliferator activated receptor gamma)
- GSTO1 (glutathione S-transferase omega 1)
- TAOK1 (TAO kinase 1)
- TNF (tumor necrosis factor)
- GLS (glutaminase)

Gene set: 5-Aminosalicylic acid BOSS
